apical pole of neuron
Macaca mulatta, Gene Ontology annotations

Portion of a neuron cell soma closest to the point where the apical dendrite emerges.

Identifier: GO:0044225
Parent terms: is a cell pole; part of neuronal cell body
Aspect: cellular component
Evidence codes: IEA electronic annotation

Genes annotated directly (1):
- SLC3A2 (solute carrier family 3 member 2): located in, IEA
